Organism: Homo sapiens
Source: Harmonizome dataset Pathway Commons Protein-Protein Interactions
Set type: interacting protein
Association: protein-protein associations from low-throughput or high-throughput protein-protein interaction data
Measurement: association by data aggregation

Genes (888):
AAK1, AAMP, AARS1, ABCE1, ACAA2, ACO2, ACP1, ACSM3, ACTA2, ACTB, ACTBL2, ACTC1, ACTN4, ACTR2, ACTR3, ADAMTSL4, AFDN, AGFG1, AGL, AGO1, AGO2, AGXT, AHSA1, AIMP2, AK2,
AKR7A2, ALB, ALDH18A1, ALDH3A2, ALDOA, ALYREF, ANK2, ANKFY1, ANKHD1, ANKRD17, ANP32B, ANXA1, ANXA2, AP2A1, AP2B1, AP2M1, AP2S1, APOE, APRT, ARAP1, ARCN1, ARF1, ARF5, ARG1, ARL2,
ARPC3, ARPC4, ASNS, ATAD3A, ATG16L1, ATG3, ATG4B, ATG7, ATP5F1A, ATP5F1B, ATP5F1C, ATP5ME, ATP5PO, ATP6V1G2, ATXN2L, AZGP1, BCL2L2-PABPN1, BLVRB, BOLA2, BUB3, BYSL, C18orf32, C1QBP, CACYBP, CAD,
CALR, CANX, CAPN1, CAPNS1, CAPRIN1, CAPZA1, CAPZB, CARM1, CBL, CBX3, CCAR1, CCT2, CCT3, CCT4, CCT5, CCT6A, CCT7, CCT8, CD2AP, CDC5L, CDK1, CDSN, CFL1, CHCHD3, CHD4,
CHMP2A, CHMP4B, CHTOP, CIRBP, CKAP4, CKB, CLIC1, CLTA, CLTC, CLTCL1, CNBP, CNOT1, COASY, COPA, COPS5, CORO1C, CPSF6, CPSF7, CSE1L, CSNK1A1, CSNK1A1L, CSNK2B, CSTA, CTPS1, CTSA,
CTSD, CTSH, CUL1, CUL3, CYCS, DAP3, DARS1, DAZAP1, DBN1, DDOST, DDX1, DDX17, DDX18, DDX21, DDX24, DDX39B, DDX3X, DDX42, DDX5, DDX6, DECR1, DGAT2L7P, DHX15, DHX16, DHX30,
DHX36, DHX9, DIAPH1, DIMT1, DLST, DNAJA1, DNAJC10, DNAJC7, DNM2, DNMT1, DOK1, DOK7, DPF2, DRG1, DSG1, DSG4, DSP, DUT, DYNC1H1, DYNC1LI1, EBNA1BP2, EDC4, EEF1A1, EEF1A2, EEF1B2,
EEF1D, EEF1E1, EEF1G, EEF2, EFTUD2, EIF1B, EIF2AK2, EIF2S1, EIF3A, EIF3B, EIF3C, EIF3D, EIF3E, EIF3I, EIF3K, EIF3L, EIF4A1, EIF4A3, EIF4E, EIF4G1, EIF4G2, EIF4H, EIF6, ELAVL1, EMD,
ENO1, ENO2, EPN1, EPRS1, EPS15, EPS15L1, ERLIN1, ESD, ESYT1, ETF1, EWSR1, EXOSC3, FARSB, FASN, FAU, FBL, FBXO6, FERMT3, FKBP4, FLG2, FLNA, FLNB, FLNC, FLOT1, FOXM1,
FSCN1, FTO, FTSJ3, FUBP1, FUBP3, FUS, G3BP1, G3BP2, GABARAP, GABARAPL2, GALK1, GANAB, GAPDH, GARS1, GART, GCN1, GFAP, GH1, GLRX3, GM2A, GMPS, GNAI3, GNB1, GNB1L, GOLGA7,
GP1BB, GPC6, GPI, GRB2, GRWD1, GSTK1, GSTP1, GTF2B, GTF3C3, GTPBP4, GUCY2F, H1-10, H1-2, H1-4, H1-5, H2AC4, H2BC11, H2BC13, H2BC21, H3-4, H4C6, HACD3, HADHA, HADHB, HBA2,
HBE1, HBG1, HBG2, HBZ, HDAC5, HEATR1, HIP1, HIP1R, HK2, HLA-B, HLA-C, HMGA1, HMGB1, HMGB2, HNRNPA0, HNRNPA1, HNRNPA2B1, HNRNPA3, HNRNPAB, HNRNPC, HNRNPD, HNRNPDL, HNRNPF, HNRNPH1, HNRNPH2,
HNRNPH3, HNRNPK, HNRNPL, HNRNPM, HNRNPR, HNRNPU, HNRNPUL1, HP1BP3, HSD17B10, HSP90AA1, HSP90AA2P, HSP90AB1, HSP90B1, HSPA1B, HSPA1L, HSPA4, HSPA4L, HSPA5, HSPA6, HSPA7, HSPA8, HSPA9, HSPB1, HSPD1, HSPE1,
HSPH1, HYOU1, IARS1, IGF2BP1, IGF2BP2, IGF2BP3, IGF2R, IGHG1, ILF2, ILF3, IMMT, IMPDH2, INPPL1, IPO5, IPO7, IQGAP1, IRGQ, IST1, ITGA4, ITGA5, ITGB1, ITSN2, JUP, KARS1, KEAP1,
KHSRP, KIDINS220, KIF2C, KPNA2, KPNB1, KRT1, KRT10, KRT13, KRT14, KRT16, KRT18, KRT19, KRT2, KRT24, KRT3, KRT31, KRT33B, KRT35, KRT5, KRT6A, KRT6B, KRT6C, KRT71, KRT75, KRT76,
KRT77, KRT78, KRT8, KRT80, KRT82, KRT85, KRT9, KYAT3, LANCL1, LARP1, LARS1, LDHA, LDHB, LGALS1, LGALS3BP, LIN7A, LMNA, LMNB1, LONP1, LRPPRC, LRRC15, LRRC59, LSM3, LUC7L2, LYAR,
LYPLA1, LYPLA2, MACF1, MACROD1, MACROH2A1, MAP1B, MAP4, MAPRE1, MARS1, MATR3, MBNL1, MCC, MCCC2, MCM2, MCM3, MCM4, MCM5, MCM6, MCM7, MDH2, MDM2, MDN1, MEMO1, MIF, MOV10,
MPG, MPP2, MRPL19, MRPL43, MRPS23, MRTO4, MSI2, MSN, MTHFD1, MTPN, MTREX, MYBBP1A, MYH10, MYH9, MYL12B, MYL4, MYL6, MYO18A, NAA15, NAA38, NACA, NAP1L1, NAP1L4, NAPA, NAT10,
NBR1, NCBP1, NDUFA2, NDUFS1, NDUFS3, NEDD4, NEK9, NFKB1, NIPSNAP1, NIPSNAP2, NOC3L, NOM1, NONO, NOP2, NPM1, NQO1, NSUN2, NTPCR, NUCLEOLIN, NUDC, NUDT1, NUDT21, NUP155, NUP188, NUP205,
NUP210, NUP214, NUP88, NUP93, P4HB, PABPC1, PABPC4, PABPN1, PACS1, PAFAH1B3, PAICS, PAIP2, PARP1, PCBP1, PCBP2, PCM1, PCMT1, PDCD10, PDCD6, PDCD6IP, PDHA1, PDIA3, PDIA6, PDXK, PEBP1,
PES1, PEX7, PFDN2, PFKL, PFKP, PFN1, PFN2, PGAM5, PHB1, PHB2, PHF5A, PHGDH, PI4KA, PICALM, PIK3R2, PIN1, PKM, PKP1, PLEC, PLOD1, PLOD3, PLRG1, PMVK, PNP, POLR2E,
PPA1, PPIA, PPID, PPIH, PPIL1, PPP1CA, PPP1CB, PPP1CC, PPP2CA, PPP2R1A, PPP3CB, PPT1, PRDX1, PRDX2, PRDX3, PRDX4, PRDX6, PRKCI, PRKDC, PRMT1, PRMT5, PRPF19, PRPF3, PRPF38B, PRPF6,
PRPH, PRRC2C, PSMA1, PSMA3, PSMA4, PSMA5, PSMA6, PSMA7, PSMB1, PSMB2, PSMB6, PSMC5, PSMC6, PSMD11, PSMD12, PSMD13, PSMD2, PSMD3, PSMD9, PSME3, PSPC1, PTBP1, PTGES3, PTPN11, PTPN23,
PUF60, PUM1, PURA, PWP1, PYCR1, PYCR2, PYGL, QARS, QKI, RAB10, RAB11FIP5, RAB35, RAB5C, RAC1, RAC2, RACK1, RAD21, RAE1, RALY, RAN, RANBP1, RANBP2, RANBP6, RAP1B, RAP2B,
RARS1, RAVER1, RBBP4, RBM14, RBM28, RBM3, RBM34, RBM39, RBM4, RBM4B, RBMX, RBMXL2, RCBTB1, RCC1, RCC2, RCN2, RFC1, RFC2, RFC4, RO60, RPA1, RPL10, RPL10A, RPL10L, RPL11,
RPL12, RPL13, RPL13A, RPL14, RPL15, RPL17, RPL18, RPL18A, RPL19, RPL21, RPL22, RPL23, RPL23A, RPL24, RPL26, RPL27, RPL27A, RPL28, RPL3, RPL30, RPL31, RPL34, RPL35, RPL35A, RPL36,
RPL38, RPL4, RPL5, RPL6, RPL7, RPL7A, RPL8, RPLP0, RPLP1, RPLP2, RPN1, RPS10, RPS11, RPS13, RPS14, RPS15A, RPS16, RPS17, RPS18, RPS19, RPS2, RPS20, RPS21, RPS23, RPS24,
RPS25, RPS27, RPS28, RPS3, RPS3A, RPS4X, RPS5, RPS6, RPS7, RPS8, RPS9, RPSA, RPTN, RRP1, RSL1D1, RTCB, RTRAF, RUVBL2, S100A7, S100A8, S100A9, SAFB, SAR1B, SARS1, SART3,
SCAP, SCRIB, SDCBP, SDHA, SDHB, SEC23A, SEC23B, SEC24C, SEC31A, SEC61B, SEPTIN11, SEPTIN7, SERBP1, SERPINB3, SERPINH1, SF1, SF3B3, SF3B4, SFPQ, SIRT7, SLC25A3, SLC25A5, SLC2A1, SLIRP, SMARCA4,
SMARCA5, SMARCB1, SMARCC1, SMARCC2, SMC1A, SMCHD1, SNAP29, SND1, SNRNP200, SNRNP27, SNRNP70, SNRPA, SNRPA1, SNRPB, SNRPC, SNRPD1, SNRPD2, SNRPD3, SNRPE, SNRPF, SNRPG, SNU13, SNX3, SPTAN1, SPTBN1,
SQSTM1, SRI, SRM, SRP14, SRP9, SRSF1, SRSF10, SRSF11, SRSF2, SRSF3, SRSF4, SRSF5, SRSF6, SRSF7, SRSF9, SSB, SSBP1, SSR4, SSRP1, STAT5B, STBD1, STIP1, STMN1, STOM, STON2,
STRAP, STRBP, SUMO1, SUMO2, SYK, SYNCRIP, TAF15, TAGLN2, TALDO1, TARDBP, TARS1, TBC1D15, TBC1D2B, TCERG1, TCP1, TFAM, TFG, TFRC, TGM1, TGM3, THOC2, THOC6, TIA1, TIAL1, TIMM44,
TLN1, TMC1, TMEM160, TMEM65, TMPO, TNIK, TNPO1, TNRC6B, TOMM34, TOMM7, TOP1, TOP2A, TOPBP1, TPR, TRA2A, TRAP1, TRAPPC3, TRIM21, TRIM28, TRIM45, TSLIG3A, TSR2, TTBK2, TTC9C, TTF2,
TTLL12, TUBA1C, TUBA4A, TUBB, TUBB1, TUBB4B, TUBB6, TUFM, TUT4, TXN, TYMS, U2AF1, U2AF2, UBA5, UBA52, UBAP2L, UBC, UBE2M, UBE2N, UBE2NL, UBL4A, UBL5, UBR4, UCK2, UNC80,
UPF1, UQCRB, UTP18, VAMP8, VAPA, VARS1, VASP, VCAM1, VCL, VCP, VDAC1, VDAC2, VIM, VPS35, VSIG8, VTA1, WBP2, WDR36, WDR5, WDR62, WDR77, XPO1, XPO5, XRCC5, XRCC6,
XRN2, YAE1, YARS1, YBX1, YBX3, YES1, YTHDF2, YWHAB, YWHAE, YWHAG, YWHAZ, ZNF638, ZYX

Set: ACAT1
acetyl-CoA acetyltransferase 1. This gene encodes a mitochondrially localized enzyme that catalyzes the reversible formation of acetoacetyl-CoA from two molecules of acetyl-CoA. Defects in this gene are associated with 3-ketothiolase deficiency, an inborn error of isoleucine catabolism characterized by urinary excretion of 2-methyl-3-hydroxybutyric acid, 2-methylacetoacetic acid, tiglylglycine, and butanone. [provided by RefSeq, Feb 2009] (NCBI Entrez Gene Database, 38)
Link: http://www.ncbi.nlm.nih.gov/gene/38
